branchiootic syndrome 3
Homo sapiens, GenCC gene-disease validity submissions

Identifier: MONDO:0012025

Genes (1):
- SIX1 (SIX homeobox 1): strong (autosomal dominant, Labcorp Genetics (formerly Invitae)) PMID:12783782 PMID:15141091; limited (autosomal dominant, PanelApp Australia) PMID:15141091 PMID:17637804; definitive (autosomal dominant, G2P) PMID:10777717 PMID:12843324
